# TFDP1

Organism: Homo sapiens
Source: Harmonizome dataset JASPAR Predicted Human Transcription Factor Targets 2025
Set type: transcription factor
Association: target gene-transcription factor associations predicted using known transcription factor binding site motifs
Measurement: association by computational motif search

transcription factor Dp-1. This gene encodes a member of a family of transcription factors that heterodimerize with E2F proteins to enhance their DNA-binding activity and promote transcription from E2F target genes. The encoded protein functions as part of this complex to control the transcriptional activity of numerous genes involved in cell cycle progression from G1 to S phase. Alternative splicing results in multiple transcript variants. Pseudogenes of this gene are found on chromosomes 1, 15, and X.[provided by RefSeq, Jan 2009] (NCBI Entrez Gene Database, 7027)

Genes (2500):
H4C15, SERPINF2, H3C7, SUMO2, H3C13, CDH24, RNF213, POU2F1, PLCXD1, WDR45B, LTBP3, LRIG1, POGLUT3, ARPIN-AP3S2, LPCAT1, RNF103, IQUB, CUEDC1, NOTCH2NLB, PRKD2, RBPMS2, PURG, WRN, CRHR1, ARPC4-TTLL3,
CAMK1D, LMNTD2, LRP5, AK1, FA2H, DNER, R3HDM4, USP32, MRPS34, NHSL1, ARHGEF1, AMIGO2, H2AC11, VPS26C, YARS1, AKT3, ALDH9A1, WWC3, CLSTN1, TCTA, ZNF511-PRAP1, LRIG3, CCNE2, KCNAB3, ZC3H4,
AGRN, RORA, DUSP15, CAMK2N2, SLC43A1, HOXC9, CERS1, LIN7A, PTPRT, SHOX, AFG3L2, PPAN-P2RY11, SEPTIN10, TMEM179, SMC1A, B4GALT5, PDZD4, AUTS2, ADCY8, E2F8, MMAB, PLPP2, INSR, ENTREP2, RGS12,
CAMTA1, IRX1, LHFPL3, KCNK9, ZFP41, NELFB, ZNF677, MOCOS, MSI1, HRURF, MED13L, MED14, RBM15, HES5, EVA1B, SLC25A1, MRPL40, LRP12, CHRDL2, LRP11, NETO1, TGFA, GAS6, TMEM240, PKN1,
TTLL9, NUBP2, MADCAM1, SAE1, TRIM7, APLF, GPC1, PXDN, B3GAT1, PHF21A, CLCN2, NUTM2E, STAC2, GSDME, NANOS1, UQCRFS1, ATP7B, UBL4A, STIM2, RSF1, CC2D1B, BRINP1, PLPP4, OPN1MW3, AMPH,
AAMDC, GPR26, PCDH10, SLC39A13-AS1, B3GNT8, ZSWIM9, LIN9, NUP62CL, DNAAF6, SOWAHC, JRKL, EPOP, ENOSF1, WDR35, CHEK2, PABIR2, TMEM263, NR1H2, FOXF1, PHKA2, KIF13B, REV3L, NCOA4, SESTD1, CHD6,
TOR1AIP2, FAM120C, IRF7, UACA, ZNF318, ZNF672, CIB2, WDR24, MAP7, CDC25B, IGF1R, IDH3A, PIERCE1, NUP54, GDNF, GPRIN1, PSMG1, SAMD14, ALKAL1, RING1, AS3MT, HMGCS1, RPL15, ACTN4, OGFOD1,
PDE8B, NXN, USP48, SMAD2, SALL3, SLC25A6, TUB, HNRNPL, AP5B1, TELO2, THAP12, LDLR, ADSS1, RNASEH1, KAT6A, CSNK2A2, BCL2, SHISA7, ZFP36L2, GPC4, SLCO2B1, SCO2, CHSY3, PPP1R3G, TMEM163,
ARRDC1, ENHO, USP34, SRRM5, LRRC38, ENPP1, PRKCSH, CCDC110, NR3C2, ADRA2B, PPP2R5C, GLS2, MTSS2, ZDHHC14, SERPINE2, EIF4G3, SOBP, LRBA, PLD5, TGFB1, NCOA1, DCAF12, SLC6A8, TMEM164, LPIN2,
GNA13, POU4F2, NBPF10, SCN4B, ARHGAP32, COMMD3-BMI1, F8A3, CDH22, TPT1, ADRB1, CACNA2D1, FZD2, ZBTB21, PAPPA, TESK2, GPR37, GRHL1, UBE2L5, PIK3AP1, GABBR1, CACNA1H, PLXNB2, PRTFDC1, TLCD3B, CCDC82,
C5, PARD6B, SPINK2, VOPP1, FBN3, RBMXL1, KYAT3, FASN, FGD1, DYNLT1, SYTL3, ARSD, ZNF48, OSBPL1A, GSC, LMBR1, TMEM59L, CRTAC1, CYFIP1, STRN3, TFCP2L1, BORA, SYT10, CYP24A1, SUPT16H,
CHERP, NIBAN1, SIX5, ARHGEF19, ULK1, GALP, CDC27, MCM7, MPPE1, SLC4A7, BAIAP2L1, CENPB, CREB3L4, TWSG1, POU4F1, ATE1, DMAP1, RHBDL3, STK4, ERG, FZD9, CERS6, TMEM221, MFHAS1, PYM1,
FAM237A, PPP3CA, CDAN1, SETD3, E2F3, DCTN2, HGSNAT, NDUFC1, PREX1, CHRFAM7A, STAT3, DRD2, SFRP5, FAM81A, MYO1E, LSM2, EOLA2, IDH2, KIAA2013, USHBP1, NEDD4, CCDC122, DOC2B, RNF157, SP9,
TEAD3, DUS1L, CNIH3, SPTBN2, CCT6A, PSPH, ABCB6, PCGF6, TOX2, LRRC27, TSPYL2, TCERG1L, PDZD2, SLC38A1, SLC25A23, TANC1, HID1, PIGZ, OPA3, STK39, DYNC1LI1, ELF4, RAB11FIP2, ADAMTS2, TMEM178B,
ESYT2, CCKBR, MRPL58, EFNB2, POMC, TPGS1, QTGAL, FGF3, CAVIN3, STRN, ANKRD45, KCNQ1, HS3ST5, SLTM, ZNF384, BRD4, ADAMTS8, SLC9A7, ZFR, HAP1, KIAA1549L, ATXN2, DAZAP1, GABBR2, SP4,
PCNT, DICER1, FLII, FBXO22, ZC3H18, APAF1, IKBIP, ACAP2, TSC22D1, SLC35E1, NCMAP, INAFM1, SMG6, PAXX, P4HA1, CENPT, VEZF1, TBX5, EPHB4, XAGE1A, FOXO4, MMD, CMBL, FAM193B, POLRMT,
COMTD1, ZNF641, FXYD7, PROKR1, BRD3, ZNF761, PCBP4, RASSF7, TP53INP1, NOVA1, FGF4, MLXIPL, WARS2, STEAP4, TSPAN9, CSNK1G2, MTCL1, SLC30A2, DYRK1B, ALG11, KPNA4, GRID1, ZNF513, ESPL1, ARID3C,
ATP2B1, AMMECR1L, RNASEH2C, CLASP1, FCHSD2, PITRM1, OXCT1, NFATC1, ACTN1, TMEM50B, FRYL, BMP2K, TMEM276-ZFTRAF1, ZBTB7B, COA8, PXMP2, MAP3K15, HOMER2, APLN, FLT4, WEE2, MAX, ABR, MMS19, TBC1D9,
FAM89A, BEND5, NKX2-2, ODAD2, STAU1, ASPDH, JOSD2, ANOS1, GRM4, RELA, DPF1, CYTH1, UBR5, ZNF282, TLE3, MTG2, UBA3, SURF1, UBE2Z, ABCA7, PIGF, CAMSAP2, RARRES1, EFNA5, ZNF827,
CDK13, PHF13, HLA-DMA, DMXL2, PNMA6A, SERTAD2, ADAMTS3, CHRNG, BLM, XPC, LSM3, GABRE, SOX3, HOMER1, CNMD, LINC02762, HOXD13, ASDURF, AKIRIN2, ATAD3A, PATL1, DNAJC1, CKB, TRIM35, SP3,
RAPH1, PTK2B, NKX3-1, CLTRN, CT45A8, TRIM27, CCNF, RAB28, BARD1, RELL1, DGCR2, ZNF687, TP73, WRAP73, GFPT2, GRTP1, RGCC, ACBD4, TFAP4, WASHC1, FBXL6, RGS6, PROCA1, TACC3, ELAPOR2,
CRAT, TRPC3, EIF1AX, PMEPA1, NKX2-4, POM121L2, NUP188, ZFP62, FAM111B, SLC25A29, DHX33, FHOD1, USP6NL, NKX1-1, SETBP1, GEMIN6, SRSF7, TMEM11, RPS29, ANO10, TCFL5, MYB, MCFD2, UHRF2, LONP1,
PAWR, TMEM259, NPAS4, NOC3L, MED6, NR4A2, GAS7, HNRNPK, OSTM1, NR2E1, MRPL23, SCLY, CTNS, DLST, PEMT, LBX1, IQSEC1, MED15, CABP7, RDX, GVQW3, RNF228, SFMBT1, NPPC, PAG1,
SIX1, APPL1, ATP9B, CD99, EVX2, MCAM, ING3, SLC12A7, TCF25, MKRN2, CYP4V2, HES4, MXRA7, ZC3H12C, PRSS12, FANCL, MCRIP2, GDF6, SLC45A4, SINHCAF, NR1D2, AXIN1, NCS1, ASPA, PTPRS,
RIBC2, SMC1B, GPR143, SHROOM2, ZNF347, MCM9, ST6GAL2, SACK1G, CTNNAL1, SKAP1, DOK5, IRF8, ZNF629, DCLK3, SEC14L5, ANKHD1-EIF4EBP3, HEBP1, NPHS1, FOXQ1, CARD19, CHMP1A, SPATA33, MMP1, CD164, MTUS1,
NRTN, PTPRG, MTPN, BRD1, SHANK1, PFN1, DUSP8, TBC1D4, RUMY4, TGDS, EEF1B2, NDUFS1, LAD1, FAM3B, PNMA6E, CAPN15, ATP6V0A2, GBA1, ALDH4A1, GLIPR2, TMEM245, FUBP1, GIPC2, RGS11, COL4A1,
KREMEN2, PTGER2, EML3, POLR1D, DPEP3, PAX3, MYH9, HSP90AA1, PTPN18, WDR37, SPATA6, CFAP99, GCHFR, SRSF4, MMP28, TP53I11, AVPR1B, MCAT, PHOX2A, GPR4, NID1, USP27X, GSTZ1, TBK1, HS3ST3A1,
TRPM5, PIANP, NMUR1, GAB4, GPC2, PRR29, SMIM10L2B, TMCC1, SOCS3, SPAG7, RPL7, USP46, KITLG, ARHGAP12, ARHGAP9, PKIA, CCNG2, KCNH3, ARL17B, KIF1C, USP25, XKR5, RAB15, HSPA8, ASF1B,
PAF1, ANXA5, AZIN2, NCF1, LRP2, NDRG2, AGO2, RNASEH2A, ZFYVE28, TCF3, SRGAP2B, PRMT6, ESAM, DMRTC2, EGR3, KCNH8, RPL41, ZFPL1, TERB1, PCNP, TMEM276, STKLD1, WIPF1, ITIH5, RNF38,
ZFPM1, CPNE2, NXT1, TTLL8, MARCHF3, COLEC12, MROH8, OLFML2B, CAMK2N1, VMAC, DOCK11, FLT3, CCDC92B, FOXC1, CADPS2, TRIM11, MPST, BACH2, SLC18A3, EIF4E, ANKRD44, FBP1, LDB2, DTNBP1, TNFSF13,
ZNF511, SLC22A31, CPVL, OSBPL11, LPAR3, CSTB, ANKFY1, TSSC4, KIAA1549, MYBL1, MYCL, HSF5, SLC16A1, BCL2L11, MORN3, GOLM1, SLITRK3, NBPF14, LMX1A, SCD5, PRKCA, HYKK, TOB2, RASIP1, IWS1,
AAMP, RBM24, HOXA3, KLF3, DHDDS, SCRIB, ZBED4, PDE1B, CHD7, ZNRF3, POLE, UCP2, PPP2R3B, ANKS1B, ASAP1, CTCFL, PRODH, DOCK6, NTN4, ZNF253, MTMR9, UBE3A, CYP4F22, MECOM, PHIP,
BRAT1, ENOPH1, TRAPPC10, TMA16, SOWAHD, NCOA5, WDFY1, TJP1, SLC25A37, COPS6, LEPROT, INPP5E, INSYN1, RTL5, PTPN12, PTP4A2, KCNN2, ADAMTS17, ADCY7, COTL1, B3GAT3, TRIM71, RALGAPA2, RAB11FIP4, ELOVL7,
NKD1, WASL, WSB2, ABCC8, HCN4, ABCB10, SRR, TUT4, SUSD1, ATP5PD, E2F6, H2AC19, KIFC2, CLCN6, SFMBT2, PTGR3, RBBP4, MARVELD3, SLC26A8, ACTA2, HS3ST1, TSEN54, CCNI, MXRA5, LMNA,
CEBPD, CCBE1, ADAM19, KANK2, SLC66A2, RCL1, MTNAP1, ICA1L, IPPK, TRAPPC9, BRD9, TRIP13, CARD11, GRSF1, ZNF43, GLT8D1, SCML2, TBC1D2, MEMO1, MOB3B, BMPR1B, USP40, NPHP3, ITGA3, UBE2O,
ADNP, NME3, PGGHG, DENND11, MDGA2, SLC6A1, NXNL2, TMEM132C, BRD2, HECW2, PCDH7, GIT2, BAMBI, FBXL4, NLRP3, TCOF1, WDSUB1, AP4E1, CMTM4, SEPSECS, CAVIN1, SND1, NCOA3, CERS3, NRAS,
KCND3, FBXO48, ACTR2, CCM2L, ENOX1, PDF, JAK3, PRELID1, RAB24, EGFL7, EPB41L2, NCBP1, SOX14, SGK3, CANT1, PTF1A, CYYR1, OXNAD1, SLCO4A1, ZNF212, SPACA5, FOXC2, IL17RA, LRATD2, EDEM2,
PAXIP1, GRIK5, EZR, P4HA2, CASKIN2, RSPH1, HNF1B, KYAT1, ZNF705B, STPG4, PSTPIP2, TRERF1, PPP6R1, MLYCD, GLRA3, TERT, ACO2, XRCC1, ROGDI, TAF11L7, FAM131B, COX6C, MOGAT2, LIF, GEMIN4,
FBXL15, GSK3A, FAM178B, GUCY1A2, SPPL2A, RAD51C, ALPK3, ANK1, BEAN1, DNAJC5, NLRP14, SERTAD4, ALK, CDT1, SNTG2, TUSC1, SYDE2, DBF4, SLC25A40, HIBCH, ZBTB46, SERBP1, SUCLG1, TMTC4, OTUD1,
F2R, RUFY2, RUMY1, TRMT2A, CWH43, CHRM4, PDS5A, MEX3D, CLSPN, NKX2-5, HNRNPR, B3GAT2, SDC1, KCNQ5, SMARCA1, PLA2G12A, SYNJ2, UBAC2, CCNK, ZHX3, TMEM50A, KCTD9, TEKT3, NUDT12, COX20,
ZNF83, DOCK7, SGTA, SPRN, MED26, PANX2, CPPED1, TET3, HP1BP3, UBXN1, RAP2A, GNB1, OSER1, KEAP1, PPP1R2, DIRAS1, KCNK15, ERLN, CNNM3, DTNB, KLHL13, ANKRD37, NUB1, KNOP1, SREBF1,
FBXL3, BCL9L, AIF1L, WDR31, DPY19L3, SEMA5A, DCAF12L1, MZT1, FYN, REEP4, TGOLN2, PHKG2, ZDHHC15, TMEM231, CASK, CDH4, BACE1, B4GALT1, FOXO1, MXD4, PROB1, CFAP46, HMGCLL1, CEP19, ZNF600,
H2BC4, ANKLE2, SHPK, NRARP, LHFPL6, LRRC32, MGAT4D, ZSCAN18, GBX2, ARHGEF3, IRX5, HS3ST6, MAP3K2, MFGE8, AGAP1, GTPBP1, TMEFF2, RHOC, SLC25A15, ITPRIP, NPTX1, GPR180, RTTN, ABCB9, PRXL2B,
ENO3, DCAF15, TRIM17, IDNK, PHF7, FANCA, DPYSL2, HESX1, NINJ1, NPHP4, C1QL4, CTHRC1, PPP4C, EXOC2, MPP3, PITPNM2, TTYH3, GCLM, SVEP1, ADAMTS7, CDK2, RTL8B, SPG7, PLCD3, SBNO2,
MYL6, SLCO3A1, PLLP, ANO4, SELENOV, SKOR2, MCRIP1, AK8, USF3, AHCTF1, POLE4, UBTD2, NOSIP, LRCH1, HAUS5, WIF1, SRSF12, SLC5A3, GPR137B, PRR3, PSCA, ULBP2, PSME1, BAZ1B, ANKHD1,
PKMYT1, METAP2, PROKR2, ATP5ME, HTR1A, PAPSS2, ZMYM2, CRYBA2, CROT, NOL4L, NDUFAF6, MEX3B, REL, SPATA17, RIC8B, ABCC4, PCBD2, AMOT, EBF4, KCNT2, TMEM102, STX1A, NUDT21, NID2, TXNDC16,
NFYA, RPS6KA5, XPO5, DENR, LRPPRC, FOXD4L1, BUB1B-PAK6, CORO2B, TBC1D7, NLRP4, PROC, CADM4, UCN, TRIM68, TADA3, ENDOV, ZNHIT1, DMRTB1, AKAP9, TIMM10B, ARFIP2, NUFIP1, GPALPP1, BMF, ACAP3,
SLC25A17, DLG5, SLC19A1, DOCK5, COPS3, EHD4, BRIP1, ZPBP2, CCM2, VPS18, ACTL6B, XKR6, GPR137C, PTPRJ, EFNA2, SMARCE1, CYP26A1, CNOT12, DRD4, CTBS, HDAC10, ST8SIA2, ICOSLG, UBAP2, ZNF320,
TLE6, OXR1, GIGYF2, TAF6L, PLPPR3, PALM, SLC2A13, DERL3, ANKH, KANSL1, SOX12, PARD3, NFYB, SLC66A3, MAPK12, ZNF407, OPHN1, NLGN1, ASAP2, RALGDS, ENTPD2, PWWP2B, ZNF624, F8, SH3BP2,
TENM1, PAFAH1B2, CDYL2, ANO1, LEMD2, CEND1, ZCCHC24, NFU1, RPH3AL, CCDC116, LBX2, ANG, KCTD8, WDR20, LHX9, RAP1GAP, KHDRBS3, FBLN5, DMWD, WIZ, DPYSL3, GRIN2C, PPP1R7, ZXDA, NCBP3,
KIF27, FGFR3, ONECUT3, MARK3, EPB41L4B, TRAF6, RAG1, BEND3, CIAO1, TMEM127, ADHFE1, ZMPSTE24, SLC44A1, GXYLT1, SMG9, TUBG1, CHL1, MAN1A1, C8G, FBXW5, MPV17L2, TMTC3, GAMT, CLTCL1, TMEM151B,
SUGP2, ZNF668, MTRES1, FOXK1, KLHL5, SH3BP4, PPP2R5E, RAPGEF2, PRDM15, FAM131C, SPMAP1, PGBD5, CDC42EP4, RASGEF1B, GSE1, TAF8, ARHGAP8, CPT1C, TMEM47, ZFAND5, GLUL, PRPF40A, NAAA, MSX1, ALDOB,
SNX5, RNF126, STAG3, PTGR1, NSMF, ISOC1, IGFBP7, MYO5C, DIAPH1, CMC1, PDLIM7, SEMA5B, SIAH2, PFKFB3, HOXD8, CELSR1, CDCP1, WDR82, ENG, TMEM170B, MOCS1, PGAM5, B9D1, VIPR2, AP3M1,
SNAI3, CPLANE1, INO80D, CHML, H2BC12, HIPK2, TMIE, KDELR3, RAB8B, UAP1L1, ELOF1, TBC1D16, EIF4EBP1, AGA, TSPAN10, NUP210, NFXL1, NPAS3, SPNS1, NSMCE4A, MED29, ZSWIM4, SRSF2, LMO1, TMEM185B,
SLC1A5, GNAI3, PYDC1, ZNF28, TBX18, ASB10, NMI, RND1, XYLT1, DIPK1A, GARIN5A, ZNF646, CXCL3, FAM50A, ZNF57, YPEL4, RAX, SCAF4, ATG3, GLTP, SETD5, ARFGAP2, THAP1, KCNJ10, NGFR,
PRG2, PRADC1, HIBADH, RFLNA, SHISA2, CYS1, NACAD, AKAP1, SH3RF3, ZNF699, TENM3, PNPLA6, PRKCG, CEACAM20, ANP32A, TXN2, ATL2, DIP2C, G2E3, CBX2, FGF9, POPDC1, GPM6B, TSPAN2, CTXN1,
SLC25A2, UBR4, ERO1B, ZNF219, MRGPRG, SURF4, GAPVD1, FBXW7, S100A13, PURB, CRYZL1, TMED8, PDCD2, NTHL1, DGCR6L, FBXL18, ADGRA3, NUP133, DDIT4L, RELN, PTPN14, KCNT1, GPR176, COA1, ALOX12,
BHLHA15, WNT9A, BTG3, MARCHF6, HNRNPDL, TESMIN, SCGB3A1, ZNF726, ERAP1, TRANK1, LAMA4, MEX3A, CCNL2, DHFR, TPM2, KDSR, SEC14L2, UGCG, FAM110A, STOM, VAMP2, MRPS25, PPP1R15B, TMCO1, SPRED2,
PEX5L, TUSC2, TRAPPC3, SNAP91, ZNF594, FAAP24, MMP23B, ARRB2, ABHD14A-ACY1, ACAD10, GGH, SGPP2, CDH23, GAS1, PRKAA1, GRB10, ZFP36L1, H1-0, MSTO1, NPM2, DLX2, TESC, LYPD4, PTGES2, MAPK8IP3,
ABCA3, SYNPO, MEGF11, MARCHF7, REV1, GLG1, FUT9, NUS1, RAI2, COLEC11, LUC7L3, KLHL24, STBD1, VPS13C, CDCA5, ITSN2, FSTL4, ZNF696, GCAT, PTPN9, SIPA1L3, AHNAK2, WNT3, WNT9B, SKIL,
MESP1, WNK2, ENPP6, ODF2L, RPL7L1, SH3PXD2B, GRM8, HMGCL, PROSER3, HSPB6, HMCN1, HOXD9, MCF2L, ABI2, TPM4, USP39, PEAK1, ZIC5, SSTR4, C1QTNF5, UGT8, ZNF442, PRKD3, KMT5B, PABIR3,
FOXL2NB, FOXL2, LEPROTL1, ZIM2, PEG3, PPP4R1, TWF2, CEP170, KIF19, LCORL, AASS, BMPR1A, STX18, ST3GAL1, RPS2, UTF1, FJX1, MTHFR, ITPR2, SLC25A21, STX16, ENTPD5, GABRP, BBOF1, SPESP1,
TUBB, MTMR10, TPST1, ALDH1B1, ADGRL1, WNT11, CDPF1, EXOSC10, CROCC2, RUBCN, FAM163A, TGFB3, SUN2, DNAL4, ACOX1, ASH2L, RAB22A, STK36, RNF25, YTHDF1, APMAP, SEPHS1, TOP1MT, TAPBP, FKBP2,
ACVR1, UPP2, FUCA2, MCF2L2, LHX4, FLOT2, PPARD, ZNF419, BMP1, SBNO1, GTF2IRD2B, ZNF423, ITGB1BP1, CACUL1, ZNF260, BCL7B, ACTR1A, CCDC92, NUDT1, MRM2, CDK17, KLHL17, WNT7A, PHLDA3, PPM1L,
NECTIN2, PHB2, ZNF296, MAP3K1, KLF14, ZNF579, DNAAF3, CCNO, KCNK17, PGAP1, DPH6, ITGB4, CDC25A, PLTP, ZDHHC23, NTSR1, SLC12A2, RABIF, DNASE2, EIF3A, POLR2H, SLC7A1, ACBD3, IL4I1, IRX4,
RAP2B, TMEM60, ARHGAP35, ODAD1, PPP1R18, SOAT2, OTUD4, SERPINB6, DUSP6, ABHD11, COMMD5, RENBP, LGALS7B, TDRP, TRIM67, LRRC1, CXCR4, RNF139, PCSK5, GOLPH3, SNX6, TMEM147, HACD4, ANKMY2, NOD2,
MYBPC2, LRRTM1, WBP1L, ETFB, POLGARF, SCRT2, INPP5F, ISY1-RAB43, DUSP2, MUSK, NHSL3, PHTF2, DLGAP3, IPO4, XPO6, LRRC20, ELF2, DPH3, ERCC6, LSM14B, TYSND1, MB21D2, TCF19, LRRC26, TRIM47,
KCNK1, KCNH4, DEF8, BLOC1S4, FGF19, CNOT3, KCNH7, RASEF, THPO, DOP1B, AQP5, BNC2, SUCLG2, KCTD11, NUP98, PGAP2, STAT1, SLX1A, SLX1B, RNFT1-DT, SRRM2, HERC2, YJEFN3, FAM53A, KLF4,
ARL15, KRI1, KDELR2, PIGU, BEX2, SDCCAG8, BRAF, LYRM4, PSMB9, RFWD3, SYCN, FAM47E-STBD1, EVL, CCL24, SCAF1, ADGRA1, PCIF1, ACTA1, PRKCQ, MAGEF1, PIK3R3, EMC6, TAX1BP3, NME1-NME2, EHMT1,
NKX6-1, TOP6BL, RAD9A, NUP62, ZBTB32, HR, CHORDC1, BAG5, BCL2L2-PABPN1, GAP43, SULT4A1, RBMY1D, PTER, SERPINA2, CTSF, NUDCD2, N4BP2, ICA1, TET2, TAF7, PI4K2B, KIF9, PTGFRN, SCRN1, PCDHA4,
SYNGR1, SPHK2, RPL18, STON2, ZNF865, DUSP12, IQGAP2, TMEM208, SURF2, FANK1, NEGR1, NKAIN1, ATP1B1, SLC25A13, HNRNPC, NOA1, ATP5MF, ATP5MF-PTCD1, ADAM29, GJB3, SGK1, GPR101, SSU72, TMEM242, GOSR2,
CEP104, GHSR, DDX49, GOLGA3, CPTP, TMBIM6, SLC38A4, BEND4, MEF2D, NEK2, FEZF2, ENO4, GNS, TBC1D30, CPNE5, PIAS3, TNRC18, TRMT61A, CCDC107, EEF1G, E2F2, TSTD2, SMG7, TMBIM1, KBTBD8,
HEATR9, PUS7, PPP1R12A, TMEM120B, AIFM2, VARS1, PLEKHH3, LONP2, GCGR, DND1, TMC5, ATL3, CNTLN, CMPK2, PLXND1, TTC13, ARV1, ANKRD18B, RPRML, HAUS1, ATP5F1A, ING1, IRF4, GREB1, ZNF214,
PPIA, CLIC4, HINT2, NF2, NT5M, CENPM, SMIM45, CTDSPL2, PLK2, ALOX5, HSPA6, CYB5A, AP3B2, ZNF628, ZNF416, PDE8A, FBXO47, RNASE7, PPP3CC, KBTBD12, ATP5PF, ANAPC11, PLEKHA7, MRPS26, SP5,
ADAM8, ZNF836, CPOX, BRD7, H2BC21, H2AC20, DAAM1, ZNF501, RBM22, GPR156, SCAPER, NADK2, PRSS50, RSPH3, NEK4, ALYREF, NES, SYCP2, FAM217B, ARHGAP26, CARS2, EFHC1, RNF170, RANBP3, UMAD1,
THEM6, EDEM3, RSRP1, SLC2A4, CDNF, RNF175, SYNGR4, TMEM143, CFAP20DC, ANLN, KDM1B, TPMT, GABRB2, FKBP15, ISG20L2, NUDT14, PPFIA1, ADARB1, ZNF816, RUNX3, ZDHHC20, TIMELESS, TGIF2-RAB5IF, PLEKHH1, PAX6,
SIK3, ETFA, CHAMP1, ITM2C, PPIL2, PACS1, BRMS1L, SRY, AMER1, BEND6, ATP5MC1, COPG2, NT5C3A, RGS17, QRFPR, ISG15, WT1, SLC38A12, ZNF691, ERH, ZNF142, MTR, HAUS4, SNRPA, THOC1,
TMDD1, RASSF10, STK24, NUCB1, SIK2, CAMK2D, LRRC37B, MRPL13, EOGT, TMED5, ESS2, MARCHF11, WDR90, YWHAZ, RAET1G, SLC12A4, POLR1A, PNMA2, IGSF9B, PEX10, FBXO4, SLC49A3, DIXDC1, KIAA1586, ARMC7,
CT45A7, BTG1, CCZ1B, SYDE1, ZNF639, TUBA1B, FHIT, SIRT6, ANKRD24, GLE1, SH3RF1, AGFG2, MBNL3, ENTPD4, NHLRC1, TRIM62, KHSRP, EGR1, TMEM121B, INPP5A, MROH1, ACBD6, CCNT1, PFKL, ARHGEF16,
C1QTNF12, TLCD1, RGL2, HMX3, GALK1, CCT6B, HNRNPF, MCM3, FAIM2, MEIS1, UBA6, ABHD18, PLPP5, KPNA3, IFIH1, GCA, TRAPPC4, RPS25, NIPAL2, H2AC12, GOSR1, SLC35H1, ECH1, H2AZ1, KRABD4,
SH3GLB2, PANK4, PRPSAP1, TPRG1L, KRABD3, TYMS, OBSL1, CRYL1, TTC31, SPACA5B, MARCKSL1, NACC2, ADCY2, GK, ZNF589, OAF, GLCE, ZNF592, GREB1L, REEP6, POLR1G, CDKN2C, KIAA1614, CATSPERD, HSPE1-MOB4,
SYT6, ERVMER34-1, DYNLL1, TMSB15C, SMIM29, CHRM3, SLC5A2, OSBPL6, NOXO1, MRPL4, MICU1, APRT, POU6F1, DDRGK1, UGGT2, SHISA3, SOCS5, APOO, APBB3, SLC35A4, CYP26B1, UQCC5, DCAF1, MEGF6, PARP4,
RIN2, FZD10, CDC50A, PPIF, CCDC126, NDST2, GSX1, NUDT8, ZBTB34, MYDGF, LMAN1, CA2, CELF5, SLC2A4RG, PPP4R3A, SLIT3, TEX12, PBX3, PER3, SEZ6, BAX, NIN, NSD3, DNAJC11, PRIMA1,
SDC4, SMIM44, SHANK2, TRIL, ZNF618, TXNDC11, ZNF232, NXPH4, VSTM2L, HSPA12A, REXO4, IL22RA1, ANKRD11, PAQR4, MIGA2, ARF6, THOC2, EMSY, NKRF, ECD, FAM149B1, RAN, LSR, PDXDC1, PCYOX1L,
FKBP10, P3H4, TK1, AFMID, DSCC1, AP4M1, CHDH, TXNDC5, PHC3, C2CD5, SNAI2, IGFBP4, STARD3, PDSS2, B4GALNT1, MAFK, PLD2, PKP3, CFAP298, CFAP298-TCP10L, RANBP9, INHBB, TEX15, ERN1, MZT2A,
TIMM13, USP6, TSPAN17, IDI1, AMACR, SYT2, DCAF12L2, GCSH, PPP1CA, FOXI1, KIF11, SRMS, MTCL3, IDE, SYTL4, MYRF, RNF34, PPARA, AMN1, GPN2, ELAVL1, ARHGAP21, SSR1, NFATC2IP, SIX2,
COL2A1, CEP250, LONRF2, SPTAN1, ZFP14, ARHGEF17, STIL, ETF1, FNBP1, PIR, RNF130, PPP1R15A, FBXL20, CEP63, HLA-F, REC114, FBXW9, MAP3K3, PLCG1, TTLL13, LDLRAD3, MORF4L1, FST, PPP1R1A, ZNF606,
KCTD17, OGG1, TCEA2, ACP6, MTMR11, SLC25A43, NOVA2, MTURN, FNDC1, DYNC2I1, DSEL, SPATC1L, CS, TMEM192, CDCA8, AIRIM, GDPD5, AP1S1, NINL, SUSD4, EIF4E1B, SNCB, KMT5A, GIGYF1, MCEMP1,
PMF1-BGLAP, SOCS1, DDX24, IFI27L1, HIVEP3, ERBB2, L3MBTL4, CYP2R1, RAB12, ZNF853, DPPA5, KIF17, SRRM3, CSMD2, ATP6V1E2, OPRK1, PEPD, CELF6, NCKAP5L, NDUFA11, SMYD4, PGLYRP1, PSD2, CXCL16, CIPC,
HOXC12, FBXO2, JMJD8, ZNF541, ZBTB7A, BTBD10, KCNMA1, ZBTB18, TMCC3, ZMYND15, BPNT2, ZNF547, BCAM, WDR27, RIMS2, MAZ, SHC2, CITED4, PITPNM3, ZXDB, NPHS2, RNF103-CHMP3, HEY1, ARHGEF12, CTDSP1,
TRMT2B, ZNF367, ANKRD39, ANKRD23, FIGLA, TWIST1, FUCA1, SPOUT1, MLLT1, FOXP4, DENND5B, SEC16A, ZNF682, CDK16, CD302, ZBTB24, SOX18, FBXL13, DCUN1D4, YPEL1, SDHAF1, HS2ST1, KLF13, RNF141, KLHL27,
CCSAP, LZTR1, KDM2A, NAT14, JKAMP, FAM193A, PLEKHG4B, NR2F6, BAD, GFI1, RHPN2, LRRC7, TTBK2, TMEM220, USP3, ACER2, DNAAF11, RADIL, MBD6, MEIS2, INSM2, EIF2B3, GSTP1, ACSL4, NANP,
CLCF1, ACO1, HYOU1, ZNF263, AKR7A2, SERPINF1, GAREM2, CCND3, ARL2, COA4, TPPP3, PRRX2, IZUMO4, CPZ, AKAP17A, GDPD3, GUSB, FHIP1A, FBRSL1, PRKAR2A, RCAN1, TMEM230, AFF4, FYCO1, PARP9,
NADSYN1, ATP5F1C, DBNDD1, TMEM59, FZD5, TNFRSF18, NLGN2, SFRP1, NFIL3, SATB1, AMZ2, METRNL, PARP2, CUEDC2, RAB5C, TPR, PLK3, TLNRD1, PELI1, RTN3, NAA50, ATP6V1A, SIPA1, FREY1, TMEM229B,
SKP1, SLC7A14, KLF12, PLCD1, RPL30, PRPF38B, DENND6B, TECPR1, ZNF572, LARP1, CHST10, SOD2, CPLX3, TIRAP, CTDNEP1, STON1-GTF2A1L, EIF2B5, ITPK1, ARAP2, MRPL41, DUSP4, PRKACB, SRRM4, FGF18, ZMAT1,
GSN, FOXRED1, MYO10, SRPRA, DPH7, ARHGAP31, KLK6, ABCA2, RIPOR2, MDGA1, COG6, PRDM11, DENND10, KRT19, SLC16A6, GPR135, PIGO, ZNF517, BIK, LAMC1, KCNC4, RYK, PPIB, MYO19, IRF2BPL,
FAM163B, HSDL2, CEMIP, CTBP1, H2BC5, FANCD2OS, TMEM52, CTRB2, GJA3, ZNF433, POFUT1, PLAGL2, S100A9, MAGEC1, GNB2, APPL2, ZNF746, POU2AF3, YIF1A, KLHDC1, PIWIL1, TAF5L, ZC3H7A, TAOK1, UQCR11,
SSH1, TEX9, TPTEP2-CSNK1E, FXYD6-FXYD2, VAX2, DDX51, NOC4L, RRP12, PGAM4, MRPL37, NCK1, RNF122, PSMD1, SDCBP2, NEURL2, CARMIL2, TRA2A, CSNK1A1, LARP6, GRPEL1, THAP11, DYNC1LI2, CEP131, PLAGL1, CKAP2L,
NELFA, PAOX, EZH2, BBS10, DPP8, OXCT2, MAPK7, MYCBP2, CIMAP2, TRAF3, NEURL1, FLNA, RPS10, ADGRB2, RPS10-NUDT3, PSMD2, LCMT2, PTPRD, SRF, FAIM, CHRNA3, FBXL5, SGSM1, R3HDM1, NOS1AP,
PON2, ETHE1, NUP42, CHST15, CPSF3, FAHD2B, IFRD2, CENPV, KCNB2, VHL, TMEM94, ITGA7, EXOC7, SNX2, TBC1D8, CNOT11, GPR50, PLCB3, TRPC5, RTL4, SUPT4H1, DDX3X, PDZRN3, ERCC8, NDUFAF2

Link: https://ncbi.nlm.nih.gov/gene/7027
